Gene set: negative regulation of purine nucleotide biosynthetic process
Species: Homo sapiens
Database: Harmonizome dataset GO Biological Process Annotations
Description: Any process that stops, prevents or reduces the frequency, rate or extent of purine nucleotide biosynthetic processes. (Gene Ontology, GO_1900372)
Link: http://amigo.geneontology.org/amigo/term/GO:1900372
Set type: biological process
Association: gene-biological process associations from curated gene annotations
Measurement: association by literature curation

Genes (36):
PDE2A, NPY2R, HRH3, PRKCA, GALR1, DRD3, OPRM1, CCR2, AKAP6, NPR3, GABBR1, EDNRB, GNAI2, LTB4R2, HRH4, GRM7, GRM8, PALM, DRD2, NHERF4, APLP1, GALR3, ADRA2A, GPR87, PID1,
GALR2, DRD4, P2RY13, GRM2, GRM3, HTR1B, GNAI3, EDN1, GABBR2, EDNRA, FLCN
